calcium ion import across plasma membrane
Candida albicans SC5314, Gene Ontology annotations

The directed movement of calcium ions from outside of a cell, across the plasma membrane and into the cytosol.

Identifier: GO:0098703
Synonyms: calcium ion import into cell; calcium ion uptake into cell
Parent terms: is a calcium ion import; is a calcium ion transmembrane import into cytosol; is a inorganic cation import across plasma membrane; is a calcium ion import into cytosol
Aspect: biological process
Evidence codes: IBA biological aspect of ancestor; IEA electronic annotation

Genes annotated directly (4):
- CCH1 (Cch1p): acts upstream of or within, IEA | involved in, IBA
- MID1 (Mid1p): acts upstream of or within, IEA
- FLC2 (flavin adenine dinucleotide transporter): acts upstream of or within, IEA
- YVC1 (Yvc1p): involved in, IBA
